# prenyltransferase activity

Organism: Xenopus laevis
Source: Gene Ontology annotations
Aspect: molecular function
Evidence codes: IEA electronic annotation

Catalysis of the transfer of a prenyl group from one compound (donor) to another (acceptor).

Genes annotated directly: enables, IEA (16):
- coq2.L (coenzyme Q2 4-hydroxybenzoate polyprenyltransferase L homeolog)
- cox10.L (cytochrome c oxidase assembly factor heme A:farnesyltransferase COX10 L homeolog)
- cox10.S (cytochrome c oxidase assembly factor heme A:farnesyltransferase COX10 S homeolog)
- fdps.L (farnesyl diphosphate synthase L homeolog)
- fdps.S (farnesyl diphosphate synthase S homeolog)
- fntb.L (farnesyltransferase, CAAX box, subunit beta L homeolog)
- fntb.S (farnesyltransferase, CAAX box, subunit beta S homeolog)
- ggps1.L (geranylgeranyl diphosphate synthase 1 L homeolog)
- ggps1.S (geranylgeranyl diphosphate synthase 1 S homeolog)
- ndufaf6.L (NADH:ubiquinone oxidoreductase complex assembly factor 6 L homeolog)
- pdss1.L (decaprenyl diphosphate synthase subunit 1 L homeolog)
- pdss1.S (decaprenyl diphosphate synthase subunit 1 S homeolog)
- pdss2.L (decaprenyl diphosphate synthase subunit 2 L homeolog)
- pdss2.S (decaprenyl diphosphate synthase subunit 2 S homeolog)
- ubiad1.L (UbiA prenyltransferase domain containing 1 L homeolog)
- ubiad1.S (UbiA prenyltransferase domain containing 1 S homeolog)

Further genes annotated to more specific terms (15):
- pggt1b.L (protein geranylgeranyltransferase type I, beta subunit L homeolog)
- nus1.S (NUS1, dehydrodolichyl diphosphate synthase subunit S homeolog)
- fdft1.L (farnesyl-diphosphate farnesyltransferase 1 L homeolog)
- pggt1b.S (protein geranylgeranyltransferase type I, beta subunit S homeolog)
- dhdds.L (dehydrodolichyl diphosphate synthase subunit L homeolog)
- rabggtb.S (Rab geranylgeranyltransferase subunit beta S homeolog)
- rabggtb.L (Rab geranylgeranyltransferase subunit beta L homeolog)
- rabggta.S (Rab geranylgeranyltransferase subunit alpha S homeolog)
- fnta.S (farnesyltransferase, CAAX box, subunit alpha S homeolog)
- nus1.L (NUS1, dehydrodolichyl diphosphate synthase subunit L homeolog)
- ptar1.L (protein prenyltransferase alpha subunit repeat containing 1 L homeolog)
- fdft1.S (farnesyl-diphosphate farnesyltransferase 1 S homeolog)
- dhdds.S (dehydrodolichyl diphosphate synthase subunit S homeolog)
- rabggta.L (Rab geranylgeranyltransferase subunit alpha L homeolog)
- ptar1.S (protein prenyltransferase alpha subunit repeat containing 1 S homeolog)

Identifier: GO:0004659
Parent terms: is a transferase activity, transferring alkyl or aryl (other than methyl) groups
Child terms with annotated genes: protein prenyltransferase activity (11); 4-hydroxybenzoate polyprenyltransferase activity (3); protoheme IX farnesyltransferase activity (2); squalene synthase [NAD(P)H] activity (2); prenyl diphosphate synthase activity (10)
